8-hydroxy-2'-deoxyguanosine DNA binding
Mus musculus, Gene Ontology annotations

Binding to 8-hydroxy-2'-deoxyguanosine an oxidized purine residue found in damaged DNA.

Identifier: GO:1905773
Parent terms: is a oxidized purine DNA binding
Aspect: molecular function
Evidence codes: IEA electronic annotation; ISO sequence orthology

Genes annotated directly (4):
- Pot1a (protection of telomeres 1A): enables, ISO
- Wrn (Werner syndrome RecQ like helicase): enables, IEA; ISO
- Pot1b (protection of telomeres 1B): enables, ISO
- Blm (Bloom syndrome, RecQ like helicase): enables, ISO
